PMC10312668-media-5.xlsx-Cocaine ROS Inhibitor-Unnamed 0 ROS1
Homo sapiens, Enrichr library Rummagene kinases

Study: PMC10312668
Set type: gene sets mined from supplementary tables of open-access papers
Resource: https://rummagene.com/

Genes (61):
- NR5A2 (nuclear receptor subfamily 5 group A member 2)
- LHX2 (LIM homeobox 2)
- CENPE (centromere protein E)
- SLC17A7 (solute carrier family 17 member 7)
- DNAJA4 (DnaJ heat shock protein family (Hsp40) member A4)
- CALCR (calcitonin receptor)
- BARHL2 (BarH like homeobox 2)
- SLITRK6 (SLIT and NTRK like family member 6)
- PIMREG (PICALM interacting mitotic regulator)
- ZIC2 (Zic family zinc finger 2)
- IGFBPL1 (insulin like growth factor binding protein like 1)
- COL23A1 (collagen type XXIII alpha 1 chain)
- NUF2 (NUF2 component of NDC80 kinetochore complex)
- F7 (coagulation factor VII)
- ASPM (assembly factor for spindle microtubules)
- FOXD4L5 (forkhead box D4 like 5)
- NEUROD4 (neuronal differentiation 4)
- NEUROG1 (neurogenin 1)
- FOXD4L6 (forkhead box D4 like 6)
- CFC1 (cryptic, EGF-CFC family member 1)
- FOXP2 (forkhead box P2)
- PTPN7 (protein tyrosine phosphatase non-receptor type 7)
- ZIC3 (Zic family zinc finger 3)
- ADAMTS9 (ADAM metallopeptidase with thrombospondin type 1 motif 9)
- KLRC4-KLRK1 (KLRC4-KLRK1 readthrough)
- RORB (RAR related orphan receptor B)
- KRT5 (keratin 5)
- EFS (embryonal Fyn-associated substrate)
- CYP24A1 (cytochrome P450 family 24 subfamily A member 1)
- CDC20B (cell division cycle 20B)
- MS4A1 (membrane spanning 4-domains A1)
- FOXD4L1 (forkhead box D4 like 1)
- CCNB2 (cyclin B2)
- HSPA1A (heat shock protein family A (Hsp70) member 1A)
- NEUROG2 (neurogenin 2)
- KL (klotho)
- SNTN (sentan, cilia apical structure protein)
- GBX2 (gastrulation brain homeobox 2)
- FOXD4L4 (forkhead box D4 like 4)
- KRT14 (keratin 14)
- VGLL3 (vestigial like family member 3)
- KNL1 (kinetochore scaffold 1)
- FOXD4 (forkhead box D4)
- CENPF (centromere protein F)
- ANXA8L1 (annexin A8 like 1)
- EYA2 (EYA transcriptional coactivator and phosphatase 2)
- PGM5 (phosphoglucomutase 5)
- KLRK1 (killer cell lectin like receptor K1)
- CFC1B (cryptic, EGF-CFC family member 1B)
- AKNAD1 (AKNA domain containing 1)
- LCP1 (lymphocyte cytosolic protein 1)
- PDZRN4 (PDZ domain containing ring finger 4)
- LHX9 (LIM homeobox 9)
- FOXD4L3 (forkhead box D4 like 3)
- BNC1 (basonuclin zinc finger protein 1)
- NEK2 (NIMA related kinase 2)
- GATA2 (GATA binding protein 2)
- TOP2A (DNA topoisomerase II alpha)
- ANXA8 (annexin A8)
- UBE2C (ubiquitin conjugating enzyme E2 C)
- SKOR2 (SKI family transcriptional corepressor 2)
